OSR1 (odd-skipped related transcription factor 1)
Homo sapiens, DoRothEA, low-confidence levels D and E

Confidence scale: A (highest, curated) to E (lowest, predicted from motifs or co-expression)

Confidence E, positive mode of regulation (273):
ADAM33, ADAMTS15, ADAMTSL4, ADCY5, AEBP1, ALDH1A2, ANK2, ANXA6, ARL4D, ARSI, ATP8B2, B4GALNT1, BGN, BNC2, BOC, C1QTNF1, C1R, C1S, C2, C3, C4B, CADM3, CALHM2, CAMK1, CAVIN1,
CAVIN3, CCDC8, CCDC80, CCL21, CCN4, CCN5, CD248, CD34, CD81, CD99L2, CERCAM, CFD, CHRDL1, CHRDL2, CLMP, CLU, CNN1, COL12A1, COL15A1, COL16A1, COL1A1, COL1A2, COL3A1, COL5A1, COL6A1,
COL6A2, COL6A3, COL8A2, COLEC12, COLGALT2, CORO2B, CSF1, CXCL12, CYP1B1, DBN1, DCLK1, DCN, DDR2, DIRAS1, DNM1, DOK5, DPT, DPYSL2, DPYSL3, EBF2, EFEMP1, EFEMP2, EHD2, ELN, EMILIN1,
EMP3, EPHB2, F10, FAM20C, FAM216A, FAM43B, FBLN1, FBLN2, FBN1, FBXL7, FBXO17, FEZ1, FGF7, FGFR1, FKBP10, FLRT2, FMOD, FN1, FOXC1, FOXC2, FSTL1, GAREM2, GAS1, GAS7, GASK1A,
GATA6, GDF10, GDF6, GFPT2, GJC2, GLI2, GLIPR1, GLIPR2, GLP2R, GLT8D2, GMDS, GPC3, GPR173, GRIA3, GSTM5, GYPC, HHIPL1, HMCN2, HSPB7, HTRA1, IFFO1, IGF1, IGF2, IGFBP6, IGFBP7,
INMT, ISLR, KANK2, KCNIP3, KCNJ12, KCNK15, LAMA4, LAMB1, LBH, LGALS1, LGI2, LIMS2, LMCD1, LPAR1, LRP1, LRRN4CL, LTBP2, LTBP4, LUM, MAP1A, MARVELD1, MCUB, MEDAG, MEIS2, MEIS3,
MELTF, MEOX2, MFAP2, MFAP4, MFAP5, MGP, MMP16, MMP2, MMP23B, MN1, MRGPRF, MYH10, MYL6, NACAD, NCS1, NDN, NFATC4, NGFR, NOVA1, NPR1, NRSN2, NTN1, OGN, OLFML3, OSR2,
P3H3, PCOLCE2, PDE1A, PDGFRL, PDLIM4, PDLIM7, PDPN, PHLDB2, PHYHIP, PKDCC, PLA2G2A, PLAC9, PLEKHA4, PMP22, PNMA8B, PODN, PPP1R14A, PRAF2, PRDM6, PRG4, PRKD1, PROCR, PRRX1, PRRX2, PTCH2,
PTGFR, PTGIS, PTGS1, RAB34, RAB3IL1, RARRES1, RCN1, RCN3, RFLNA, RGS2, RRAS, RSPO3, RUNX1T1, S100A4, SCARA3, SCARA5, SCN1B, SCRG1, SEMA3C, SERPINF1, SERPING1, SFRP2, SGCE, SHC3, SIX2,
SLC1A7, SLIT2, SLITRK2, SLITRK3, SLPI, SMOC2, SNAI2, SNCG, SOAT2, SOD3, SPEG, SRPX, SSC5D, ST3GAL2, STMN3, SULF1, SVEP1, SYDE1, TAFA5, TBX18, TGFB1I1, THRB, THSD4, TIMP1, TIPE3,
TMEM176B, TMEM45A, TNFSF12, TNXB, TP53I11, TPBG, TRABD2B, TRAM2, TRPV2, TSPAN4, TWIST1, TWIST2, UCHL1, VASP, VWA1, WNT2, WT1, XPNPEP2, ZBTB7C, ZEB1, ZFHX4, ZFPM2, ZNF503
